Organism: Homo sapiens
Source: Gene Ontology annotations
Aspect: biological process
Evidence codes: IDA direct assay; IMP mutant phenotype

Genes annotated directly (5):
- DAPK1: involved in, IDA PMID:20103772
- HNRNPU (heterogeneous nuclear ribonucleoprotein U): involved in, IMP PMID:10490622
- MYCNOS (MYCN opposite strand): involved in, IDA PMID:24391509
- NPRL2 (NPR2 like, GATOR1 complex subunit): involved in, IDA PMID:18616680
- PRDX3 (peroxiredoxin 3): involved in, IDA PMID:18205602

Further genes annotated to more specific terms (67):
ACP4, ADARB1, ADIPOQ, AGT, AIDA, AKT1S1, APC, CD300A, CDK5RAP1, CDK5RAP3, CDKN2A, CEACAM1, CEP43, CEP85, CHMP6, CHP1, CORO1C, DBNDD2, DEFB114, DEPTOR, DNAJA1, DUSP7, ERRFI1, GADD45A, GCKR,
GPRC5A, GSKIP, HIPK3, INCA1, ITGB1BP1, LATS1, LATS2, LYN, MAPK8IP1, MIDN, NOLC1, NPPA, PAQR3, PDCD4, PKIA, PPIA, PPM1E, PRKN, PTK6, PTPN1, PTPN22, PTPRC, PTPRJ, PYCARD, RB1,
RGS14, RTRAF, SFN, SNX6, SOCS4, SOCS5, SRCIN1, STK38, TAF7, TARBP2, TFAP4, THY1, TSG101, VPS25, YWHAG, ZFYVE28, ZGPAT

GO term: negative regulation of kinase activity
Any process that stops, prevents, or reduces the frequency, rate or extent of kinase activity, the catalysis of the transfer of a phosphate group, usually from ATP, to a substrate molecule.
Identifier: GO:0033673
Synonyms: down regulation of kinase activity; down-regulation of kinase activity; downregulation of kinase activity
Parent terms: is a negative regulation of phosphorylation; is a negative regulation of catalytic activity; is a regulation of kinase activity
Child terms with annotated genes: negative regulation of protein kinase activity (65); negative regulation of glucokinase activity (3)
